# hypertrophic cardiomyopathy 11

Organism: Caenorhabditis elegans
Source: Alliance of Genome Resources disease annotations
Evidence codes: IEA electronic annotation

A familial hypertrophic cardiomyopathy that has material basis in heterozygous mutation in the ACTC1 gene on chromosome 15q14.

Associated genes (3):
- act-2 (Actin-2): implicated via orthology, IEA based on Act57B (Dme), Act88F (Dme)
- act-1 (Actin-1): implicated via orthology, IEA based on Act57B (Dme), Act88F (Dme)
- act-4 (Actin;Actin-4): implicated via orthology, IEA based on Act57B (Dme), Act88F (Dme)

Identifier: DOID:0110317
Synonyms: cardiomyopathy familial hypertrophic 11; CMH11
Parent terms: is a familial hypertrophic cardiomyopathy
